Organism: Homo sapiens
Source: DIANA-TarBase v9

Targets supported by HITS-CLIP (34):
MGA, ARPIN, MBNL1, YIPF6, GNB1, ZBED6, DCP2, USP47, CAND1, ASNS, WNK1, PEDS1, U2SURP, INSIG1, BZW1, STON2, DNAJA2, CANX, B4GALT6, RPL11, EIF4G2, UHRF2, ZBTB1, SNX13, PIKFYVE,
ZBTB20, ITGA2, SH3D19, EPN2, SCML2, KIF20B, MBD2, RBBP4, CDK6

Targets supported by PAR-CLIP (38):
- NFE2L1 (NFE2 like bZIP transcription factor 1)
- HIPK2 (homeodomain interacting protein kinase 2)
- PPP1R9B (protein phosphatase 1 regulatory subunit 9B)
- BRD2 (bromodomain containing 2)
- FN1 (fibronectin 1)
- PHLDA1 (pleckstrin homology like domain family A member 1)
- MAPK1IP1L (mitogen-activated protein kinase 1 interacting protein 1 like)
- DDX6 (DEAD-box helicase 6)
- DDX3X (DEAD-box helicase 3 X-linked)
- AZIN1 (antizyme inhibitor 1)
- DDX17 (DEAD-box helicase 17)
- SLC35B4 (solute carrier family 35 member B4)
- HNRNPH1 (heterogeneous nuclear ribonucleoprotein H1)
- ATP2A2 (ATPase sarcoplasmic/endoplasmic reticulum Ca2+ transporting 2)
- ECPAS (Ecm29 proteasome adaptor and scaffold)
- LARP1 (La ribonucleoprotein 1, translational regulator)
- EEF2 (eukaryotic translation elongation factor 2)
- ARL6IP1 (ARL6 interacting reticulophagy regulator 1)
- KPNB1 (karyopherin subunit beta 1)
- HES1 (hes family bHLH transcription factor 1)
- HMGB2 (high mobility group box 2)
- RMP64 (ribonuclease MRP subunit p64)
- LGR4 (leucine rich repeat containing G protein-coupled receptor 4)
- DNMT1 (DNA methyltransferase 1)
- MGAT4B (alpha-1,3-mannosyl-glycoprotein 4-beta-N-acetylglucosaminyltransferase B)
- EAF1 (ELL associated factor 1)
- PRSS53 (serine protease 53)
- RSBN1L (round spermatid basic protein 1 like)
- EPHA2 (EPH receptor A2)
- SOX4 (SRY-box transcription factor 4)
- UBA1 (ubiquitin like modifier activating enzyme 1)
- SIM2 (SIM bHLH transcription factor 2)
- TOPBP1 (DNA topoisomerase II binding protein 1)
- ROCK2 (Rho associated coiled-coil containing protein kinase 2)
- ZFP91 (ZFP91 zinc finger protein, atypical E3 ubiquitin ligase)
- MTX2 (metaxin 2)
- NECTIN2 (nectin cell adhesion molecule 2)
- PRRC2A (proline rich coiled-coil 2A)

microRNA: hsa-miR-1323
